desmosterolosis
Homo sapiens, Rat Genome Database disease ontology annotations

A lipid metabolism disorder characterized by multiple congenital anomalies, developmental delay, intellectual disability, and elevated levels of the cholesterol precursor desmosterol that has material basis in homozygous or compound heterozygous mutation in the DHCR24 gene on chromosome 1p32.

Identifier: DOID:0070654
Synonyms: DHCR24-related condition
Parent terms: is a autosomal recessive disease; is a syndromic intellectual disability; is a lipid metabolism disorder; is a Multiple Abnormalities
Evidence codes: EXP inferred from experiment; IAGP association of genotype and phenotype; ISS sequence or structural similarity

Genes annotated directly (1):
- DHCR24 (24-dehydrocholesterol reductase): EXP from CTD PMID:16410790; IAGP from ClinVar; IAGP from OMIM; 7 more
